Transcription factor: ASH1L (ASH1 like histone lysine methyltransferase)
Species: Homo sapiens
Database: ChEA3 tissue library, innate immunity
Content: genes co-expressed with the factor in samples of this tissue

Co-expressed genes (300):
CHD2 BPTF SCAF8 UBR5 KLHL24 EIF3A KANSL1 INTS2 SBNO1 SON TET3 ALS2 LVRN POLR2A KRTAP5-1 BEND3P3 LRRC66 AFF4 DNAH10 ZNF644 C1orf116 MYSM1 TNXB SLMAP PCF11
YTHDC1 FNIP1 SLC25A31 ERCC6L2 KRTAP5-2 BDP1 STAG1 OTUD3 HRK EP300 KMT2A RPSAP52 TSC1 KAT6A PUM1 LMTK2 ARHGAP12 ATF7IP UBXN7 PHIP FUBP1 USP34 TTC36 FBXW7 ELOVL4
SETD2 CHD1 MARK2P6 PPM1AP1 RP11-175I6.1 GATAD2B OR2H2 ZC3H11A GOLGA6A SMG1 DYRK1A ZNF721 TRIP11 PARD6G TNRC6A PHF20L1 ANKRD31 ARID4B HNRNPH1 CREBRF MEX3C CDKL4 RP11-35N6.6 ZBTB11 HELZ
GAGE10 NUTM2F NUCLEOLIN OOSP1 SLTM KLHL15 CUL3 YTHDF3 NPY1R UPF2 HNRNPH3 RP11-2C24.5 RP11-104H15.12 LATS1 ATXN2 ADAM5 RCOR3 SOCS5 KIDINS220 PTP4A2P1 PRRC2C SFPQ CFAP53 YBX1P2 TNRC6C
CSPP1 DDX3X CMYA5 ZNF322 NFAT5 ATG14 TINCR RGPD8 ESF1 CEP162 MRPS31P2 KANSL1L RSPH4A NPM1 TRIM75 HMGB1P20 MED1 ANKRD17 ACOT12 ZMYM2 GOLGA6B UBR1 KMT2C YOD1 VN1R67P
KCTD8 PIWIL2 WDR19 MRPS15P1 RMND5A LCORL AGO3 ZNF207 PAXBP1 DCAF4L2 FGF2 AC006486.9 SRSF10 SLC6A15 PLK2 NAA16 ARFGEF1 RP11-589C21.2 NAALAD2 HSD11B2 FNDC7 ZNF621 ANKRD11 NXPE2 PHF24
ZRANB1 BRD10 SIRT1 CAVIN4 DNAJA1 CYCSP32 RNMT ZDBF2 BCLAF1 TPTE2 PPM1D CYP2U1 NIPBL SREK1 FAM168B RP11-428P16.2 MATCAP2 ZMYM4 RSRC2 PKN2 MYBPHL THUMPD1 TAF1 ATG2B MBTD1
RNASEH1P1 TAOK1 BRAF LRRC37B JMY EIF4A2 GPR179 PPIL4 RBM24 RFX7 ATAD5 RRN3 ZNF451 RBM33 POGZ MKLN1 TCERG1 PPP1R12A ADGRV1 MIB1 PCDHAC1 LARP1B RPL7L1P5 OVGP1 CREBBP
FOXJ3 ROCK2 ARMH4 DCAF10 RLIM MIER3 GLYR1 ZNF432 OSBP MKRN3 RAB3GAP2 GOLGB1 MED13L SNAPC1 DHX36 CCNT1 SYNRG TNFRSF10D ATL2 RIOK3 SLC8A2 FUBP3 HOOK1 CPEB4 RPS15AP36
ZNF300 DLX2 ASXL2 INO80D KIAA0753 NF1 TASOR TXLNG CAMSAP3 CNOT6 RBM39 GPR62 UBAP2 ZIM2 PUM2 PPP4R3B UBN2 ARIH1 USP7 HSPA4 AKAP9 EPC1 PNISR CRKL KMT2E
PCDH19 CAPN7 KHDC4 GPATCH8 APPBP2 USP31 METAP2 SMC5 RGPD2 TTBK2 U2SURP KIF5B PRP4K EPC2 STK35 UBR3 SPART FBXO3 DDX17 PHC3 CIART PCDHA12 ZFP91 JPH1 DDX6
SPPL3 C2orf66 HNRNPCP1 EIF5 IRX5 HECTD4 CFAP210 ARL5AP3 FRYL IQCN MAP7D2 WASHC2A ENTPD3 TSC22D2 UBFD1 PPP4R3A TCF20 ZNF776 PNN GAL3ST1 STRN3 PRPF38B CDK13 LEMD3 RP11-166N6.1
